# Silicosis

Organism: Homo sapiens
Source: Enrichr library Rare Diseases GeneRIF ARCHS4 Predictions
Set type: genes associated with a disease
Resource: https://www.ncbi.nlm.nih.gov/gene/about-generif

Genes (200):
ABCD1, ACOD1, ACP5, ACSL1, ADA2, ADGRE2, ADORA2A, AMPD3, AP5B1, APOBR, AQP9, ARAP1, ARHGAP31, ARHGEF2, BCL2A1, BCL3, C1QA, C1QC, C3AR1, C5AR1, CAPG, CASP5, CCL3L3, CCR1, CCR5,
CCRL2, CD14, CD163, CD274, CD4, CD40, CD68, CD83, CD86, CEBPB, CH507-9B2.1, CHMP4B, CHST11, CLCF1, COXFA4L3, CREG1, CSF1R, CTSB, CTSH, CTSL, CTSS, CTSZ, CXCL16, CXCL3, CXCL8,
CYBA, DENND5A, DHX58, DRAM1, DUSP5, EFHD2, EHBP1L1, EHD1, ELF4, ELL, EMILIN2, FCER1G, FCGRT, FLVCR2, FOSL2, FTH1, FTL, GBP2, GM2A, GNAI2, GPR132, GPR84, GRAMD1A, GRINA, GRN,
HCK, HELZ2, HLA-A, ICAM1, IER3, IFI30, IFNGR2, IL10RA, IL15RA, IL1B, IL1RN, IL27, IRAK2, IRF5, ITGAX, KCNN4, KDM6B, LACTB, LAMP1, LAPTM5, LCP2, LGALS9, LGMN, LHFPL2, LILRB1,
LILRB2, LILRB3, LILRB4, LILRB5, LITAF, LRP10, LYN, MAN2B1, MAP2K3, MAPKAPK2, METRNL, MGAT1, MMP19, MOB3C, MSC, MVP, MYO9B, NCF2, NFKB1, NFKB2, NFKBIE, NINJ1, NIPAL4, NOD2, NPL,
OASL, OGFR, OSCAR, PFKFB3, PIK3AP1, PIK3R5, PILRA, PIM3, PLAUR, PLEKHM2, PLEKHO1, PLEKHO2, PML, PPP1R18, PRKCD, PSAP, PTGS2, PTPN1, RAB35, RAB7B, RAPGEF1, RELB, RHOG, RIPK1, RNF19B,
SBNO2, SECTM1, SERPINB2, SERPINB8, SIGLEC1, SIGLEC9, SIRPA, SLAMF7, SLC15A3, SLC2A6, SLC43A2, SOCS1, SOCS3, SOD2, SPHK1, SPI1, SPSB1, SQOR, SRC, STAB1, STAT5A, STAT6, STK40, STX11, TAP1,
TCIRG1, THEMIS2, TICAM1, TLR2, TLR4, TLR8, TMBIM1, TMEM127, TNF, TNFAIP2, TNFRSF14, TNFRSF1B, TNIP1, TOM1, TRAF1, TRIM25, TRIP10, TYMP, TYROBP, UNC93B1, USP12, VASP, VAV1, ZC3H12A, ZNFX1
